Organism: Homo sapiens
Source: DisGeNET, curated associations
Class: Neoplastic Process

Associated genes (142):
- TP53 (tumor protein p53): score 0.70; CTD; 2 papers
- CDKN2A (cyclin dependent kinase inhibitor 2A): score 0.69; CTD; 3 papers
- KRAS (KRas proto-oncogene, GTPase): score 0.66; CTD; 2 papers
- MYC (MYC proto-oncogene, bHLH transcription factor): score 0.60; CTD; 2 papers
- PPARA (peroxisome proliferator activated receptor alpha): score 0.58; CTD; 2 papers
- TERT (telomerase reverse transcriptase): score 0.55; CTD; 1 papers
- GNMT (glycine N-methyltransferase): score 0.55; CTD; 1 papers
- APC (APC regulator of Wnt signaling pathway): score 0.54; CTD; 1 papers
- IGF2 (insulin like growth factor 2): score 0.54; CTD; 1 papers
- TGFA (transforming growth factor alpha): score 0.53; CTD; 1 papers
- NR1H4 (nuclear receptor subfamily 1 group H member 4): score 0.52; CTD; 5 papers
- FHIT (fragile histidine triad diadenosine triphosphatase): score 0.51; CTD; 1 papers
- ASNS (asparagine synthetase (glutamine-hydrolyzing)): score 0.50; CTD; 1 papers
- AHR (aryl hydrocarbon receptor): score 0.40; CTD; 2 papers
- CTNNB1 (catenin beta 1): score 0.40; CTD; 2 papers
- HGF (hepatocyte growth factor): score 0.40; CTD; 1 papers
- STAT3 (signal transducer and activator of transcription 3): score 0.40; CTD; 1 papers
- TNF (tumor necrosis factor): score 0.40; CTD; 1 papers
- TNFSF10 (TNF superfamily member 10): score 0.40; CTD; 1 papers
- NR1I3 (nuclear receptor subfamily 1 group I member 3): score 0.40; CTD; 5 papers
- GJB1 (gap junction protein beta 1): score 0.37; CTD; 1 papers
- HRAS (HRas proto-oncogene, GTPase): score 0.37; CTD; 5 papers
- NFE2L2 (NFE2 like bZIP transcription factor 2): score 0.37; CTD; 1 papers
- CSF2 (colony stimulating factor 2): score 0.36; CTD; 1 papers
- ESR1 (estrogen receptor 1): score 0.36; CTD; 1 papers
- IL2 (interleukin 2): score 0.36; CTD; 1 papers
- SERPINE1 (serpin family E member 1): score 0.36; CTD; 1 papers
- CYP2E1 (cytochrome P450 family 2 subfamily E member 1): score 0.35; CTD; 1 papers
- ATP7B (ATPase copper transporting beta): score 0.34; CTD; 1 papers
- CCND1 (cyclin D1): score 0.34; CTD; 1 papers
- CDKN1B (cyclin dependent kinase inhibitor 1B): score 0.34; CTD; 1 papers
- SLC2A1 (solute carrier family 2 member 1): score 0.34; CTD; 1 papers
- BRAF (B-Raf proto-oncogene, serine/threonine kinase): score 0.33; CTD; 1 papers
- MAPK14 (mitogen-activated protein kinase 14): score 0.33; CTD; 1 papers
- IFNA1 (interferon alpha 1): score 0.33; CTD; 1 papers
- PPARG (peroxisome proliferator activated receptor gamma): score 0.33; CTD; 1 papers
- SCD (stearoyl-CoA desaturase): score 0.33; CTD; 1 papers
- IFT88 (intraflagellar transport 88): score 0.33; CTD; 1 papers
- HMOX1 (heme oxygenase 1): score 0.32; CTD; 1 papers
- JUN (Jun proto-oncogene, AP-1 transcription factor subunit): score 0.32; CTD; 2 papers
- NEAT1 (nuclear paraspeckle assembly transcript 1): score 0.32; CTD; 1 papers
- MALAT1 (metastasis associated lung adenocarcinoma transcript 1): score 0.32; CTD; 1 papers
- HULC (hepatocellular carcinoma up-regulated long non-coding RNA): score 0.32; CTD; 1 papers
- ANXA2 (annexin A2): score 0.31; CTD; 1 papers
- CSF3 (colony stimulating factor 3): score 0.31; CTD; 1 papers
- EFNB2 (ephrin B2): score 0.31; CTD; 1 papers
- FOSB (FosB proto-oncogene, AP-1 transcription factor subunit): score 0.31; CTD; 1 papers
- HCFC1 (host cell factor C1): score 0.31; CTD; 1 papers
- KRT8 (keratin 8): score 0.31; CTD; 2 papers
- RAF1 (Raf-1 proto-oncogene, serine/threonine kinase): score 0.31; CTD; 1 papers
- FST (follistatin): score 0.31; CTD; 1 papers
- DICER1 (dicer 1, ribonuclease III): score 0.31; CTD; 1 papers
- EGLN3 (egl-9 family hypoxia inducible factor 3): score 0.31; CTD; 1 papers
- DCD (dermcidin): score 0.31; CTD; 1 papers
- MIR29A (microRNA 29a): score 0.31; CTD; 1 papers
- NAT2 (N-acetyltransferase 2): score 0.30; CTD; 1 papers
- ABL1 (ABL proto-oncogene 1, non-receptor tyrosine kinase): score 0.30; CTD; 1 papers
- ANXA4 (annexin A4): score 0.30; CTD; 1 papers
- ANXA7 (annexin A7): score 0.30; CTD; 1 papers
- APCS (amyloid P component, serum): score 0.30; CTD; 1 papers
- ATF3 (activating transcription factor 3): score 0.30; CTD; 1 papers
- CCNH (cyclin H): score 0.30; CTD; 1 papers
- CHN2 (chimerin 2): score 0.30; CTD; 1 papers
- CIDEA (cell death inducing DFFA like effector a): score 0.30; CTD; 2 papers
- CCR4 (C-C motif chemokine receptor 4): score 0.30; CTD; 1 papers
- CPT1B (carnitine palmitoyltransferase 1B): score 0.30; CTD; 1 papers
- CRABP1 (cellular retinoic acid binding protein 1): score 0.30; CTD; 1 papers
- GPX2 (glutathione peroxidase 2): score 0.30; CTD; 1 papers
- GPX3 (glutathione peroxidase 3): score 0.30; CTD; 1 papers
- GRIK2 (glutamate ionotropic receptor kainate type subunit 2): score 0.30; CTD; 1 papers
- GSTM1 (glutathione S-transferase mu 1): score 0.30; CTD; 1 papers
- IL12A (interleukin 12A): score 0.30; CTD; 1 papers
- IL12B (interleukin 12B): score 0.30; CTD; 1 papers
- ITIH1 (inter-alpha-trypsin inhibitor heavy chain 1): score 0.30; CTD; 1 papers
- KRT18 (keratin 18): score 0.30; CTD; 2 papers
- LTF (lactotransferrin): score 0.30; CTD; 1 papers
- MYO5B (myosin VB): score 0.30; CTD; 1 papers
- SLC11A2 (solute carrier family 11 member 2): score 0.30; CTD; 1 papers
- OAT (ornithine aminotransferase): score 0.30; CTD; 1 papers
- PLS1 (plastin 1): score 0.30; CTD; 1 papers
- PRKCE (protein kinase C epsilon): score 0.30; CTD; 1 papers
- PSMA4 (proteasome 20S subunit alpha 4): score 0.30; CTD; 1 papers
- PTPRO (protein tyrosine phosphatase receptor type O): score 0.30; CTD; 2 papers
- SIX3 (SIX homeobox 3): score 0.30; CTD; 1 papers
- SRMS (src-related kinase lacking C-terminal regulatory tyrosine and N-terminal myristylation sites): score 0.30; CTD; 1 papers
- TCF4 (transcription factor 4): score 0.30; CTD; 1 papers
- TOP1 (DNA topoisomerase I): score 0.30; CTD; 1 papers
- TOP2A (DNA topoisomerase II alpha): score 0.30; CTD; 1 papers
- TRIO (trio Rho guanine nucleotide exchange factor): score 0.30; CTD; 1 papers
- UGDH (UDP-glucose 6-dehydrogenase): score 0.30; CTD; 1 papers
- XPA (XPA, DNA damage recognition and repair factor): score 0.30; CTD; 1 papers
- XPC (XPC complex subunit, DNA damage recognition and repair factor): score 0.30; CTD; 1 papers
- BAP1 (BRCA1 associated deubiquitinase 1): score 0.30; CTD; 1 papers
- HERC3 (HECT and RLD domain containing E3 ubiquitin protein ligase 3): score 0.30; CTD; 1 papers
- LARGE1 (LARGE xylosyl- and glucuronyltransferase 1): score 0.30; CTD; 1 papers
- PTER (phosphotriesterase related): score 0.30; CTD; 1 papers
- NCOR1 (nuclear receptor corepressor 1): score 0.30; CTD; 1 papers
- TNK2 (tyrosine kinase non receptor 2): score 0.30; CTD; 1 papers
- NDRG1 (N-myc downstream regulated 1): score 0.30; CTD; 1 papers
- CGREF1 (cell growth regulator with EF-hand domain 1): score 0.30; CTD; 1 papers
- YIF1A (Yip1 interacting factor homolog A, membrane trafficking protein): score 0.30; CTD; 1 papers
- ESM1 (endothelial cell specific molecule 1): score 0.30; CTD; 1 papers
- TTC39A (tetratricopeptide repeat domain 39A): score 0.30; CTD; 1 papers
- WSCD1 (WSC domain sialate O sulfotransferase 1): score 0.30; CTD; 1 papers
- NUDCD3 (NudC domain containing 3): score 0.30; CTD; 1 papers
- EXOSC2 (exosome component 2): score 0.30; CTD; 1 papers
- HEBP2 (heme binding protein 2): score 0.30; CTD; 1 papers
- PHGDH (phosphoglycerate dehydrogenase): score 0.30; CTD; 1 papers
- TOX3 (TOX high mobility group box family member 3): score 0.30; CTD; 1 papers
- SNX10 (sorting nexin 10): score 0.30; CTD; 1 papers
- SLC40A1 (solute carrier family 40 member 1): score 0.30; CTD; 1 papers
- ZDHHC2 (zDHHC palmitoyltransferase 2): score 0.30; CTD; 2 papers
- NOP16 (NOP16 nucleolar protein): score 0.30; CTD; 1 papers
- ASH1L (ASH1 like histone lysine methyltransferase): score 0.30; CTD; 1 papers
- DPP10 (dipeptidyl peptidase like 10): score 0.30; CTD; 1 papers
- TRMT11 (tRNA methyltransferase 11): score 0.30; CTD; 1 papers
- CLSTN2 (calsyntenin 2): score 0.30; CTD; 1 papers
- DDX54 (DEAD-box helicase 54): score 0.30; CTD; 1 papers
- CCDC134 (coiled-coil domain containing 134): score 0.30; CTD; 1 papers
- PDRG1 (p53 and DNA damage regulated 1): score 0.30; CTD; 1 papers
- RTP3 (receptor transporter protein 3): score 0.30; CTD; 1 papers
- HSDL2 (hydroxysteroid dehydrogenase like 2): score 0.30; CTD; 1 papers
- MACIR (macrophage immunometabolism regulator): score 0.30; CTD; 1 papers
- WDR17 (WD repeat domain 17): score 0.30; CTD; 1 papers
- TMEM132D (transmembrane protein 132D): score 0.30; CTD; 1 papers
- ABTB3 (ankyrin repeat and BTB domain containing 3): score 0.30; CTD; 1 papers
- SNHG11 (small nucleolar RNA host gene 11): score 0.30; CTD; 1 papers
- MACROD2 (mono-ADP ribosylhydrolase 2): score 0.30; CTD; 1 papers
- SLC38A9 (solute carrier family 38 member 9): score 0.30; CTD; 1 papers
- LINGO2 (leucine rich repeat and Ig domain containing 2): score 0.30; CTD; 1 papers
- TTLL9 (tubulin tyrosine ligase like 9): score 0.30; CTD; 1 papers
- PRICKLE2 (prickle planar cell polarity protein 2): score 0.30; CTD; 1 papers
- DACT2 (dishevelled binding antagonist of beta catenin 2): score 0.30; CTD; 1 papers
- ADAMTS17 (ADAM metallopeptidase with thrombospondin type 1 motif 17): score 0.30; CTD; 1 papers
- HIGD2A (HIG1 hypoxia inducible domain family member 2A): score 0.30; CTD; 1 papers
- FLCN (folliculin): score 0.30; CTD; 1 papers
- STAC3 (SH3 and cysteine rich domain 3): score 0.30; CTD; 1 papers
- NUDT7 (nudix hydrolase 7): score 0.30; CTD; 1 papers
- GADL1 (GAD like acidic amino acid decarboxylase 1): score 0.30; CTD; 1 papers
- ZSCAN22 (zinc finger and SCAN domain containing 22): score 0.30; CTD; 1 papers
- SPATA21 (spermatogenesis associated 21): score 0.30; CTD; 1 papers
- ACOT1 (acyl-CoA thioesterase 1): score 0.30; CTD; 1 papers

Disease: Liver neoplasms
UMLS: C0023903
